Organism: Homo sapiens
Source: ChEA3 tissue library, skin
Content: genes co-expressed with the factor in samples of this tissue

Co-expressed genes (300):
MDN1, CECR2, ACVR2B, AC124312.1, IGF2BP3, TET1, ZNF121, IGF2BP1, LIN28A, NFE2L3, LIN28B, TRIM71, SALL4, BNIP3P22, MSH2, NR6A1, ADD2, RP5-1155K23.4, KNOP1, LIG3, BNIP3P9, ZFP42, ZNF695, NLN, USP44,
MSH6, BEND4, L1TD1, GRID2, DNMT3B, ZNF724, GABRB3, ZNF589, AASS, ANKRD18CP, H1-3, FUBP1, TUNAR, ADGRV1, RBM15, SNRPN, CRIP3, CTD-2561J22.2, CRIPTO, VASH2, UNC5D, VRTN, NUP155, FAM169A, POLR3G,
USP9X, POU2F1, SYT1, NANOG, RIMS4, STRBP, PSIP1, ZNF850, UNC13A, JMJD1C, ARID3B, BUB1B, SEPHS1, PIM2, CRYGEP, CEBPZ, G3BP1, ANAPC1, ADCY2, PIPOX, PRDM14, PCDHA11, H1-6, KLKB1, BNIP3P24,
FZD5, JAKMIP2, ZNF525, SET, CHML, GULP1, ZNF92, CAMKV, ZNF678, TERF1, RAB11FIP4, N4BP2, ZNF462, SINHCAF, H2BC9, JADE1, SPRY4, PHC1, RP11-255A11.4, HEATR1, ZNF714, SALL2, NMRK2, KCNG3, KIF5C,
TICRR, SCO1, WNK3, MATR3, RAB17, HSP90AB1, DCP2, ZNF788P, ZNF496, JARID2, GALNT17, PIF1, KIF1A, OTX2, KLHDC7A, RP11-420K14.3, KLHL23, RBM12, MIS18BP1, UBR5, ZIC5, XRCC5, NSD1, ORC1, RFWD3,
NNAT, MED12L, SYT6, HLA-DPB2, ICE1, CNTNAP2, KNTC1, GCNT2, KDM6A, XPO1, ZNF8, TAFA4, NUP205, ZNF730, ZNF93, IL17RD, NUFIP2, RIF1, ZNF732, RP11-554D14.2, E2F5, VWDE, H2BC14, H1-5, ATCAY,
ZIC3, DPPA4, FREM2, CHD8, SCG3, H2BC6, ZNF776, PFAS, TMEM178B, DHX15, LRP6, USP28, TEX15, LCK, KDM1A, RAB39A, ZSCAN10, AC027612.4, PTCD3, PCDHAC1, CBX2, OGDHL, ZNF814, PRM1, LARP7,
URB2, RCOR2, DHTKD1, HIP1, ARHGAP19, N4BP3, PHF21B, PHC1P1, CHST4, TRA2B, GJC1, ZDHHC19, FGFR4, PODXL, H2BC10, LRP8, CNMD, CENPVL1, RP11-141O19.1, SCN4A, PROKR1, GABRA5, CALB1, CHD7, APELA,
PDZD4, SEMA6A, LL0XNC01-16G2.1, GMPS, ZNF398, DGKK, H4C6, HTR7, SETDB1, ZNF90, SLC2A3, AEN, H2AC7, TTF2, EDRF1, RP11-520B13.8, IGSF1, ZNF43, PDE9A, NLGN4X, HSPA4, IGSF21, TUBB2B, ASCC3, SLC7A3,
TSSC2, LRRC3B, RP11-524C21.1, PIKFYVE, ANOS1, RP11-313J2.1, NPM1, DHX9, SUPT4H1P1, RP11-627K11.3, ZDHHC22, MSANTD3-TMEFF1, EARS2, NDUFB8P1, CACNA1I, ZMYND8, AZIN1, GABRQ, RASL11B, POLA1, PCYT1B, G2E3, KIF21B, TRIM24, MCRIP2P1,
KIRREL2, LRPPRC, ELAVL2, YBX2, LHFPL4, HSPD1, PRKCQ, RP11-277E18.2, DNA2, ZNF107, UGP2, ACACA, MAPKAPK5, PAICS, SECISBP2, PPIHP1, ZNF587, ZNF207, NKAIN1, H3C12, ADAMTS20, TXLNG, WDR33, RP11-168P6.2, FAM220CP,
ABCB10P1, MYCLP1, H2BC17, AC109631.1, CD24, CELF1, GRPR, JPH3, RNF2P1, H2AC8, PRKDC, TMEM132B, OR5AW1P, NASP, DEPDC1B, RAB3C, RP11-240B13.2, MTRNR2L4, GLDC, PPM1E, IQGAP2, H2BC5, ZNF826P, PRR14L, SELENOV

Transcription factor: ZNF551 (zinc finger protein 551)
